# GLI3 (GLI family zinc finger 3)

Organism: Homo sapiens
Source: ChEA3 tissue library, liver
Content: genes co-expressed with the factor in samples of this tissue

Co-expressed genes (300):
HEG1, ADAMTS9, HS3ST2, WT1, PTGIS, ACTG1, WNT4, IGSF10, TAFA3, LRRC75A, SULF2, RSPO1, BNC1, SRPX, CADM3, NDN, PAPLN, GPR143, ZFPM2, VGLL4, PLAAT5, SLC35B4, BNC2, EDNRA, ITGA8,
PRKD1, GPNMB, PDPN, IFI16, GXYLT2, DCLK1, VPS35L, MKNK2, CDCA7L, BOC, ST3GAL5, WARS1, PLK2, DOCK11, DOK5, CTD-2015H6.2, C7, CTSB, LGI2, PDGFRA, TATDN2P3, CPXM1, CCNI, PDE1A, NAP1L4,
RPL21P133, ALOX15, MAP1B, TBC1D1, VAMP3, ROR1, TNFRSF1A, RUNX1T1, CAND2, OR11I1P, ANK3, HSPB7, SMTNL2, SNRPCP17, AP2M1, KCTD8, MAT2A, COX5BP6, USP9YP26, RPL36AP40, AMHR2, LRFN5, ARHGEF10, RNPS1, NACA,
RAB7B, GALNT9, CARS2, MRAS, RGL1, MRPS15, RP11-43P8.2, CCT2, SARS1, TMEM187, RP11-44N17.2, MN1, RP11-428I12.1, VSIG4, ZMIZ1, OSR1, OSBPL9P4, DES, CDH11, MS4A4A, KCNIP1, TNFRSF9, RBM45, PDGFD, CRTAP,
DIP2C, LCMT1, SGCG, TNPO3, ADAMTS15, CNN2, REC8, PKHD1L1, RP13-619I2.2, FBLN2, RPL26, SNRPD2P1, DHFRP2, UAP1L1, CFL1P3, PCDH17, FZD1, MAGEL2, VIM, HTRA1, LMO4, NDRG4, CNOT6, CDY22P, AC079987.2,
MAP3K12, TBC1D3H, RP11-77P16.3, MAPK6P2, NPC2, ADAM33, NTNG1, SPATA8, CMTM3, RPS6KA2, EFNB3, ATG7, RNF41, WASF2, TNFRSF8, ARMC9, SGCD, GNS, EVC2, RP11-1053O12.1, RP11-305O4.2, DNTTIP1, PSAP, PRDM6, CRYGN,
TAF11, BRINP2, ARHGAP28, MRPL53P1, TSHZ3, PTPN1, RP11-170N16.1, SAP30BP, WNT2B, ARHGEF2, TMIGD3, MAPKAP1, PPP4R1, SOD2P1, DENND4C, RAB34, KLHL4, YY1, LRRTM1, ZNF827, COLEC12, DPYSL3, EIF3L, NSG1, SH3PXD2B,
SNX17, CFAP184, FNTA, ENSAP1, ILDR2, ALDH1A3, LRRC47, RRAGC, EFEMP1, VDAC1, RP11-686D22.7, ITGB5, MAPKAPK2, MARVELD1, RP11-491H9.3, KCND2, WDR19, NEO1, SLC12A8, KCTD10, CD200, SEL1L3, PLPP4, NCS1, CYBRD1,
RSPO3, SLIT3, RP11-281H11.2, COLGALT1, DYNC2H1, LYPLA1P1, UBE2I, DDR2, ZMYM4, CDC16, RP11-370P15.1, ROR2, RAE1, TOR1A, EGFL6, CRK, TUBA1A, CHAC1, MORF4L1, ATP6V1H, DAB2, IP6K2, NPY2R, ADAMTS1, EIF1,
ARHGAP17, TPBG, NEUROG3, RPL4, ST6GALNAC5, VAPA, AL355480.1, AIDA, SERPINH1, IFNGR2, PUM1, RP11-115L11.1, H3P6, SH3GLB1, EIF3F, GARS1, RP11-85L21.5, RP4-775C13.3, VLDLR, NARS1, HEXA, RP11-351I21.6, AC011155.1, HS2ST1, FOXO3,
EEF2, KDM1A, POGLUT1, PYGM, SET, SLC45A1, TSPY25P, CCDC6, ADAMTS3, SVEP1, RP11-793H4.1, MSRB3, RP11-1212A22.4, HTR7P1, TEAD2, TMEM132C, OR6C72P, OR4Q2, KCNG1, VEZF1, SLC35E2B, BAG5, TRPM3, ADAMTS2, NDUFB1P2,
OLFML2B, RFXANK, RP11-34H11.6, LRRN4, CLDN11, GNPDA1, ABR, FKBP14, CRMP1, GTF2H1, HSPB8, EXOSC7, TYRP1, RP11-529A4.16, DDIT4L, MEST, RP11-2J18.1, ADAMTS5, NXN, RP4-612C19.2, RP11-379F4.1, UBE2Z, DEAF1, GPR156, THG1L
